Organism: Homo sapiens
Source: Harmonizome dataset HMDB Metabolites of Enzymes
Set type: metabolite
Association: protein-metabolite associations by manual literature curation
Measurement: association by literature curation

Genes (34):
LIPE, MOGAT2, MTTP, APOB, PNLIPRP2, APOA4, LIPG, LIPF, LIPC, PNPLA3, APOA1, DGAT1, CPT1B, LIPA, SLC27A1, CPT2, PLB1, APOE, CES1, LPL, DGAT2, PNLIPRP1, PNLIP, MOGAT1, APOC3,
CEL, CETP, CPT1A, APOA5, PNPLA4, CD36, MGLL, P4HB, MOGAT3

Set: TG(20:3(5Z,8Z,11Z)/15:0/20:2n6)
Link: http://www.hmdb.ca/metabolites/HMDB50892
